Organism: Homo sapiens
Source: Harmonizome dataset Kinase Library Serine Threonine Kinome Atlas
Set type: kinase
Association: substrate-kinase associations from high-thorughput phosphoproteomics data
Measurement: protein phosphorylation by PSPA

Genes (100):
- MAST2 (microtubule associated serine/threonine kinase 2)
- ARHGEF18 (Rho/Rac guanine nucleotide exchange factor 18)
- SLC39A7 (solute carrier family 39 member 7)
- MFAP1 (microfibril associated protein 1)
- MACF1 (microtubule actin crosslinking factor 1)
- CBARP (CACN subunit beta associated regulatory protein)
- LMO7 (LIM domain 7)
- THRAP3 (thyroid hormone receptor associated protein 3)
- RNF168 (ring finger protein 168)
- EHBP1 (EH domain binding protein 1)
- RTN2 (reticulon 2)
- TJP3 (tight junction protein 3)
- TJP2 (tight junction protein 2)
- APOBR (apolipoprotein B receptor)
- MAST4 (microtubule associated serine/threonine kinase family member 4)
- FTSJ3 (FtsJ RNA 2'-O-methyltransferase 3)
- SPR (sepiapterin reductase)
- CHD2 (chromodomain helicase DNA binding protein 2)
- CHD4 (chromodomain helicase DNA binding protein 4)
- RMI1 (RecQ mediated genome instability 1)
- LEMD2 (LEM domain nuclear envelope protein 2)
- LARP7 (La ribonucleoprotein 7, transcriptional regulator)
- PCGF6 (polycomb group ring finger 6)
- NES (nestin)
- FIP1L1 (factor interacting with PAPOLA and CPSF1)
- EPS8L2 (EPS8 signaling adaptor L2)
- GPSM1 (G protein signaling modulator 1)
- ALOX5 (arachidonate 5-lipoxygenase)
- PRPF38B (pre-mRNA processing factor 38B)
- SMTNL2 (smoothelin like 2)
- NEDD4 (NEDD4 E3 ubiquitin protein ligase)
- PROX1 (prospero homeobox 1)
- PEA15 (proliferation and apoptosis adaptor protein 15)
- UBE4B (ubiquitination factor E4B)
- UBN2 (ubinuclein 2)
- PRRC2B (proline rich coiled-coil 2B)
- MIS18BP1 (MIS18 binding protein 1)
- LSP1 (lymphocyte specific protein 1)
- PDE1B (phosphodiesterase 1B)
- MLXIP (MLX interacting protein)
- DIXDC1 (DIX domain containing 1)
- NAB1 (NGFI-A binding protein 1)
- AKAP12 (A-kinase anchoring protein 12)
- MYBL1 (MYB proto-oncogene like 1)
- MICAL3 (microtubule associated monooxygenase, calponin and LIM domain containing 3)
- PRKAG3 (protein kinase AMP-activated non-catalytic subunit gamma 3)
- PEX1 (peroxisomal biogenesis factor 1)
- WASHC2C (WASH complex subunit 2C)
- WASHC2A (WASH complex subunit 2A)
- PI4KA (phosphatidylinositol 4-kinase alpha)
- DLGAP1 (DLG associated protein 1)
- INO80 (INO80 complex ATPase subunit)
- LMOD1 (leiomodin 1)
- RIC8A (RIC8 guanine nucleotide exchange factor A)
- PHF8 (PHD finger protein 8)
- MBP (myelin basic protein)
- POLR3C (RNA polymerase III subunit C)
- PAXBP1 (PAX3 and PAX7 binding protein 1)
- CEP250 (centrosomal protein 250)
- ZC3H18 (zinc finger CCCH-type containing 18)
- LEO1 (LEO1 component of Paf1/RNA polymerase II complex)
- DST (dystonin)
- BAP1 (BRCA1 associated deubiquitinase 1)
- ZNF592 (zinc finger protein 592)
- KIDINS220 (kinase D interacting substrate 220)
- XRCC6 (X-ray repair cross complementing 6)
- NOTCH1 (notch receptor 1)
- NCOA7 (nuclear receptor coactivator 7)
- USP6NL (USP6 N-terminal like)
- RABGEF1 (RAB guanine nucleotide exchange factor 1)
- NUDC (nuclear distribution C, dynein complex regulator)
- MXRA5 (matrix remodeling associated 5)
- PEX5L (peroxisomal biogenesis factor 5 like)
- MKNK1 (MAPK interacting serine/threonine kinase 1)
- APC (APC regulator of Wnt signaling pathway)
- ARHGAP21 (Rho GTPase activating protein 21)
- DISP2 (dispatched RND transporter family member 2)
- PTPN7 (protein tyrosine phosphatase non-receptor type 7)
- RALA (RAS like proto-oncogene A)
- BRAF (B-Raf proto-oncogene, serine/threonine kinase)
- IFT54 (intraflagellar transport 54)
- BPTF (bromodomain PHD finger transcription factor)
- SETD1B (SET domain containing 1B, histone lysine methyltransferase)
- IRX5 (iroquois homeobox 5)
- IRX2 (iroquois homeobox 2)
- GIT2 (GIT ArfGAP 2)
- JPH3 (junctophilin 3)
- SP100 (SP100 nuclear body protein)
- PCIF1 (phosphorylated CTD interacting factor 1)
- ARHGAP29 (Rho GTPase activating protein 29)
- SPTBN4 (spectrin beta, non-erythrocytic 4)
- REV3L (REV3 like, DNA directed polymerase zeta catalytic subunit)
- DEK (DEK proto-oncogene)
- PLA2G4A (phospholipase A2 group IVA)
- LAD1 (ladinin 1)
- CLK1 (CDC like kinase 1)
- CLK4 (CDC like kinase 4)
- ITPRID2 (ITPR interacting domain containing 2)
- SPATA31G1 (SPATA31 subfamily G member 1)
- UTP18 (UTP18 small subunit processome component)

Set: CAMK2B
calcium/calmodulin-dependent protein kinase II beta. The product of this gene belongs to the serine/threonine protein kinase family and to the Ca(2+)/calmodulin-dependent protein kinase subfamily. Calcium signaling is crucial for several aspects of plasticity at glutamatergic synapses. In mammalian cells, the enzyme is composed of four different chains: alpha, beta, gamma, and delta. The product of this gene is a beta chain. It is possible that distinct isoforms of this chain have different cellular localizations and interact differently with calmodulin. Alternative splicing results in multiple transcript variants. [provided by RefSeq, May 2014] (NCBI Entrez Gene Database, 816)
